monoatomic ion channel complex
Gallus gallus, Gene Ontology annotations

A protein complex that spans a membrane and forms a water-filled channel across the phospholipid bilayer allowing selective monoatomic ion transport down its electrochemical gradient.

Identifier: GO:0034702
Parent terms: is a transmembrane transporter complex
Child terms with annotated genes: acetylcholine-gated channel complex (15); ionotropic glutamate receptor complex (23); cation channel complex (169); chloride channel complex (12)
Aspect: cellular component
Evidence codes: IBA biological aspect of ancestor; IEA electronic annotation

Genes annotated directly (5):
- KCNJ13 (Potassium inwardly rectifying channel subfamily J member 13): part of, IEA
- KCNQ1 (potassium voltage-gated channel subfamily Q member 1): part of, IEA
- LOC107056693 (uncharacterized LOC107056693): part of, IBA; IEA
- LRRC8A (leucine rich repeat containing 8 VRAC subunit A): part of, IBA; IEA
- LRRC8D (leucine rich repeat containing 8 family member D): part of, IBA; IEA

Further genes annotated to more specific terms (213):
TTYH3, GRIN3A, GRID2, ATP5I, LOC107050760, HCN4, GLRA1, LRRC26, SCN11A, HCN1, ATP5PB, TRPC7, CHRNA6, KCNK7, KCNV2, CNTNAP2, A0A8V0YXB0, CTTN, CHRNA1, KCNMB1, A0A8V0ZJZ3, SCNN1B, CACNA1S, ANO6, ATP5O,
KCNB2, LOC395944, KBP, CACNB2, TTYH1, HSPA2, ANXA1, KCNQ4, KCNJ8, MICU3, KCNC4, SCN1B, CACNA1A, MICU1, CHRNA3, LOC107050029, CACNB4, MCU, C1orf101, A0A8V0YMA3, KCNQ5, SESTD1, GRIK1, KCNMA1, RYR2,
MTNAP1, CACHD1, HTR3A, ATP5B, SLC5A3, PKD2L1, CHRNB4, ATP5C1, KCNE2, CHRNA10, KCNB1, GLRA3, TRPC5, CNGA1, ATP5H, KCNA6, CACNA2D2, CALM1, KCNJ3, SCN9A, KCNIP2, GRIN2C, KCNMB2, TRPC3, A0A8V0Y8D1,
PTPA, KCNH5, LRRC52, KCNJ5, ATP5E, KCNAB1, SCN4B, CHRNA7, ANXA8L1, DPP10, ANXA4, KCNS1, GRIA4, SCN4A, KCNS2, CACNA1C, GRIK4, ATP5G1, CACNB1, ATP5G3, TRPV6, ATP5F1AZ, SCNN1A, KCNG4, CNGA2,
GRIN3B, KCNMB4, SMDT1, ATP5D, KCNJ11, KCNJ2, HCN2, ANXA5, LRRC55, ANXA6, AKAP6, KCNE1, GRIN2B, VWC2L, ATP5L, ABCC8, KCNS3, ATP5J, BEST1, KCNH1, SCN3B, SHISA8, KCND3, ABCB8, CACNA2D3,
KCNQ3, KCNA4, KCNV1, HCN3, KCNC1, SCN8A, CACNA2D1, ANXA2, KCNA3, KCND2, ANXA10, KCNH2, SCN3A, ATP5J2, VWC2, KCNA10, KCNAB2, CHRNG, CHRNA5, KCNG3, KCNA1, CHRNB2, CACNG1, SCNN1D, GRIN2A,
CACNA1I, KCNA2, A0A8V1A1B4, KCNE4, ATP5F1AW, LOC107055327, GRIN1, GRIA1, CACNG3, SCN5A, KCNE5, CHRNA4, CHRNB1, ATP5G2, ANXA13, CNGA3, CHRND, NALCN, CHRNA9, OLFM3, GABRB3, MT-ATP6, RYR3, GRIA2, CACNA1G,
CACNA1B, KCNC2, PKD1, CFTR, GLRB, KCNQ2, KCNF1, CACNA1F, GABRA4, CACNA1D, GABRG2, SCN2A, CACNA1E, SCNN1G, GRIK3, TRPC4, MICU2, ANXA7, KCNG1, AKAP9, CACNA1H, CLCN7, PDE4D, UNC80, SHISA9,
KCNG2, CHRNA2, CHRNB3, CACNG2, SHISA6, CACNG4, KCNE3, SCN1A, TRPC6, ANXA11, CNGA4, KCNIP4, KCNIP3
